Set: negative regulation of axon extension
Species: Homo sapiens
Database: Harmonizome dataset GO Biological Process Annotations 2023
Description: Any process that stops, prevents, or reduces the frequency, rate or extent of axon outgrowth. (Gene Ontology, GO_0030517)
Link: http://amigo.geneontology.org/amigo/term/GO_0030517
Set type: biological process
Association: gene-biological process associations from curated gene annotations
Measurement: association by literature curation

Genes (31):
SEMA6D, MT3, SEMA3C, SEMA4F, RTN4, RNF6, KIAA0319, SEMA3F, SEMA3B, SEMA4G, DIP2B, MAP2, SEMA4C, SEMA3A, SEMA3E, SEMA3G, SEMA5A, TRIM46, SEMA6A, PTPRS, SEMA6C, CDKL3, MAG, SEMA3D, SEMA5B,
SEMA6B, SEMA4A, SEMA4B, SEMA4D, SEMA7A, RTN4R
